HDAC6 (histone deacetylase 6) (part 1 of 2)
Homo sapiens, TFLink, small- and large-scale evidence

Targets (5269):
KIAA1191, CNOT4, ZKSCAN4, RNF19B, TSGA10, EIF2B3, KCNC4, FBXW5, KLHL27, MICU2, ATP6V0C, GAS7, NFS1, THAP8, DAPK1, NTMT1, EIF1B, SF3B2, ASH1L, MARCHF7, EIF3M, PIGT, HSD11B2, SHTN1, CCND3,
DYNC2I1, PPP1R3E, ZNF543, SLC39A8, VARS2, SECISBP2, ERGIC2, CETN3, CCDC146, TAF13, EFL1, GALNT6, SLC22A2, DFFA, FIBIN, BIRC5, USF1, SMIM26, ZNF276, TRIM25, SERPINB9, INTS14, GRM4, ABCB6, BORCS7-ASMT,
ATRAID, NUP205, GATM, SPAG5, INSIG2, SERPINE2, WDR5, PGAP2, ZDHHC17, MTCH1, CCDC40, PTGES3, EMC10, PGAP3, LPXN, VAMP8, KCTD12, ERP44, GRM3, L3HYPDH, CPT1A, KDELR3, BRAF, CILK1, VPS4B,
TMEM101, TAP1, CEBPA, TM9SF1, DERPC, ZFAND6, CDK12, MRPL50, ELAC1, DPP9, ZNF768, ETS1, SNF8, METRN, TSACC, C12orf76, DUSP4, YIPF6, API5, ELF1, FGF18, CDKN2A, LY6G6E, ZNF292, RPL26L1,
CHORDC1, ZSCAN9, NPHP4, GPHN, MTHFS, FAM187A, LMO4, DHRS7, RAD51C, GFI1B, ZIC5, TMEM131L, MAP7D1, KCTD11, TARS1, UBTF, KDM3B, FARS2, ERGIC3, ARL6IP4, ACADM, TXNDC17, PHF7, IBA57, LIFR,
ZNF496, MYL3, EIF2S2, POR, FILIP1L, ZNF460, POP4, A1BG, LEMD2, BST1, PCGF2, RABGGTB, OXA1L, PRKRIP1, UBE2D3, NUP188, UVSSA, RPL8, NUP85, ATP5PO, GPATCH8, POMT2, VPS16, SLC16A6, SIL1,
NRIP1, POLG, DCAF7, ADAMTS18, ZFP1, CLHC1, RASA1, MAT2A, GAPDH, INPP5K, COX18, ATP5PD, NME8, GNAS, DDAH2, DACT1, RBM25, CIC, PPIG, GADD45B, RPS20, CHID1, WBP11, SMC2, PLPBP,
DAB2, ZC3H6, MIS18BP1, DPP4, TYW1B, FKBP11, SEPTIN5, EIF4ENIF1, CELF1, CHDH, ANKDD1A, RPL6, ZSCAN25, RGL1, GRHL3, CKAP5, ACADSB, NOD1, CDCA8, MRPS27, RPAP2, METTL16, DONSON, TRIM69, SRA1,
ZNF174, ESYT1, KCNK12, ZDHHC12, FLCN, AMACR, THOC1, TMEM52, DTD2, DELE1, AKR7A2, ZHX1-C8orf76, RPL39L, FAM120A, POLR3B, SIVA1, TCAF1, NR1H4, SLC25A23, NFE2L2, ZFYVE1, UFM1, RAD17, CHRND, MPC2,
WTAP, PRKACB, SRGAP3, TRIM46, KLHL2, SAP130, LRP11, RIC8A, LYRM4, GREB1, OTUB1, JMJD8, H2BC13, OXTR, METAP2, ATAT1, SERINC4, AREG, PTPRG, CNPY1, ANKRD37, GNB2, UMPS, SKA1, RBX1,
ALOX15, MCF2L2, AP3B2, BRCA2, CLDN3, C1orf56, RBM12B, HMGA2, EIF1, MRPL40, CAPZB, TMEM259, BET1, EFR3B, GEMIN6, FIBCD1, NRG2, KRTCAP3, NR2F6, ERP29, APMAP, PCLAF, KITLG, PLEKHG4, IRAK3,
CLNS1A, RCN3, HAMP, RPL7A, WARS1, DPH6, MYL12A, C16orf95, PATL2, IL4R, OXLD1, SLC9A2, KCTD15, POMP, PDCD6, DMAP1, RNFT1, EED, PDIA5, LRIG3, ZCRB1, AIG1, GPR146, BLOC1S5-TXNDC5, NIT2,
DRC10, FAM8A1, PLEK, LYSMD2, CHMP1B, LRRC42, MICB, KPTN, ZNFX1, RPP38, MERTK, KIF20B, HEY1, HNRNPAB, COPE, LGI3, PAPSS1, DDIT4, STAT5B, OTUD5, DEF6, RPS27A, GALNT12, UFL1, TSG101,
ATF1, CYP4X1, SS18L2, ZFPM2, OAZ1, PPIF, STRADA, ZNF780A, STEAP1B, SUPT20H, RNFT2, TAF1D, ATG5, WDR41, PTCD3, ARF5, BRD8, INO80B, DNAJC13, TESK2, STK4, FBXO42, NRP2, DGCR6L, SDHB,
TUBG2, SYT17, CRAT, NHLRC3, SIPA1L1, MANBAL, PAAF1, SCAF11, EEF1G, ZNF23, COPZ1, NASP, PLK2, RELL1, FCER2, TGM5, EIF2B4, RILPL2, FOSL2, THEM6, PEDS1, IFT122, PARP12, SCAMP3, COX16,
UTP6, COP1, CSRNP2, PRP4K, LMTK3, IKBKB, TENT4B, FAM117A, FSCN3, CR2, C1orf167, GSTK1, SLC7A6OS, COPB2, HEATR5A, NUDC, NUDT5, VPS35L, PDCD6IP, RNASET2, ERVK3-1, ACADVL, SRRM3, PHOX2A, RBBP5,
RCOR3, BLOC1S5, CFAP20, TRAC, GPANK1, ZDHHC3, DTD1, MTRF1L, RASAL1, ABCC10, RASGRF2, IRF7, CCNL1, CYB5D2, MRPS28, NGFR, CAD, LRFN2, PDZK1, PIGBOS1, EPRS1, TICAM1, ABR, HMGCL, RBM15,
ATP5MF, TTLL1, CD69, CHLSN, H2AC11, FABP6, EIF4H, RHOH, ESPN, EAF2, SMARCA4, OASL, SV2B, SAMD4A, NCOA4, TUBA4A, AKR1B1, KLHL32, PRCC, RUBCN, SUMF2, MYSM1, SGK3, MPND, TRPV3,
MRPL51, SLAMF1, SANBR, CDC42EP4, PMP22, PAFAH1B2, IGDCC3, MRPL39, H2AZ1, VKORC1, TMEM87B, SEH1L, ELMOD3, TPPP, FADS1, MFN2, IL2RB, RAB33B, SF3A2, SLC25A18, SLC5A2, IMMT, MRPL17, EHBP1L1, TFG,
ANAPC5, CYBC1, PTPN12, CHAC2, CD44, GLUL, RNF167, USP42, UCKL1, TTC39C, TBC1D1, AKTIP, TNC, ANAPC1, ATP5PF, TIFA, FRG1, WNT5B, POLR1B, SCAMP1, CHL1, PARP3, EFTUD2, SLC35A2, CAPG,
SDC1, HBS1L, PLEKHF2, TBL1XR1, KCNB2, SNX17, AAAS, KDM3A, PSMB8, GBX2, SCLT1, CD8A, EGFL7, PIGY, ZHX1, ACBD6, HMGN4, XRN2, NACA, ZFAND1, RIT1, TGOLN2, NKX1-2, GRAMD2A, DCUN1D4,
MRPL57, DMGDH, CENPM, TBX4, HUWE1, MBLAC2, ARFIP2, RRAS, LETM2, APIP, FNDC3B, AKAP9, VASN, NIPA2, PHB2, TMBIM6, AMDHD2, MRPL2, SMIM13, FOXL2NB, SLAMF7, NDUFS6, SLC39A3, SNAP29, TNFAIP8,
CDV3, TRIM34, PABPC1, IGF2BP3, STIM1, ARPP19, LMAN1, UBAP2L, CLTA, INTS6L, AURKA, CDYL, UBTD1, FASN, APOM, ERAL1, C19orf48P, PNMA1, ZNF791, DDX20, USP15, C1orf50, MCAM, AIMP2, SNX11,
BTG1, WDR91, NSUN4, CTCF, NLK, ATP5MF-PTCD1, VCPKMT, ACRBP, CXXC4, DYNLT2, SARAF, AUH, ETNK1, E2F3, UBE2B, CTU1, HSPA5, HAVCR1, DNAAF19, FKBP10, ANKRD36, HSPA1L, AP4B1, PRPF3, MSX1,
SNRNP40, ZNF490, KCNC3, CCT2, LRRK1, BHLHE41, RBM33, OPRK1, CXCR4, RPS3, COX8A, SNX19, FNIP1, IRX5, MVD, SNRNP48, CYFIP1, TBC1D5, GPATCH2, DYRK1B, ZNF32, TBC1D16, MEPCE, RALY, KDM6A,
CLEC17A, COA1, PTPRF, PLEKHJ1, CNPPD1, LRRC7, TATDN1, ATF4, LIN28A, DPY30, AZI2, THAP7, ENKUR, PRIM1, NT5DC4, KDELR1, ODAD4, NMT2, MRPL55, RELN, SV2C, LBH, HIC1, C1QTNF6, ECH1,
ECE1, TNIK, FOXA3, CLTCL1, CARS2, ZC3HAV1, ZNF331, GPAM, PARN, PLEKHA1, IGKV4-1, KLHDC10, PCBP1, VPS52, ECHDC1, UNC5B, RMC1, DCLRE1B, ZNF519, ATAD3A, AGRN, CCT3, BCL3, ETF1, AVPR1B,
DNAJC14, PDE3B, NDUFA5, AASDH, PARP2, PACSIN2, CCDC28A-AS1, MSH4, KANK2, SPG7, PRC1, FUOM, FAM162A, TNFRSF10B, TGIF1, ELOVL3, UROS, SLC8B1, SNRPD1, AMD1, RFC1, ESCO1, PSMD3, CORO1C, SELENOT,
TRIM41, FAAP100, XPO6, ZNF764, THOP1, ARHGEF1, EMC6, ACVR1B, CCDC127, PGBD2, AQR, LYN, PPAT, RRBP1, MED13, PITPNM1, AK6, FGFR1OP2, SDHAF4, LRRC14, CCDC187, PPP1R15A, BUB3, AKR1A1, MOCS2,
HNRNPC, EGLN2, MAT2B, MTG1, CCDC174, ANLN, MAPKAPK5, PTRHD1, SMG9, PTCD2, BIRC7, BECN1, MKRN1, PTPRM, ARID1A, DCP1A, PELP1, TBR1, WASHC2A, FAM227B, BCL7A, NLRC5, TMEM120A, PISD, PEX26,
AKAP17A, BASP1, SLC24A1, RNF139, ZFP36, DDX27, INTS4, BMP1, STXBP3, ACTR1B, DUS4L, NCKAP5L, MRPL54, ARPC1A, ADRA1D, THRB, ARIH2, KDM2B, RNF19A, MYG1, FBXO24, MRPL44, LIPG, TMEM170A, DTWD2,
SSBP1, DPY19L1, VGLL4, SELENOM, TOMM5, RBP1, EPB41L4A, OTULIN, ZNF140, COX14, ZFYVE16, TRPV1, BTBD1, CELF6, LSM8, PCYOX1, CHD7, N4BP2L2, FBXO11, TMEM168, POMK, CYB5D1, TRERF1, FASTKD3, RBM4B,
TCF4, DRGX, HLA-F, OSBPL3, BAG6, CA5B, GFUS, GATC, SFXN4, ATP6V1D, ORC3, HNRNPD, SLC35A3, ZCCHC4, ANXA5, TFCP2L1, RPLP1, MARCHF8, YAE1, EFCC1, UQCRH, GPHRA, PTGDS, OGDH, MTPN,
RPL35, AIF1L, C11orf24, FAM114A2, HERC3, ADAM18, ATF3, RPL27, MAP3K7, ZNF124, RPL32, CCNC, LRRC40, NDE1, SIPA1, NPR3, ARGLU1, SRC, PPP3CB, ADH5, NME1, STAM2, FAU, DCAF10, AURKB,
IMPA1, ANKRD17, POLB, RAB38, ABHD2, SMAD1, KIF23, LIN9, XYLB, ADGRB3, H2BC17, OSMR, RNASEH1, UGGT1, SLC7A11, ZNF574, DPH3, ING1, ATP13A4, CFTR, RCOR1, MARK3, EMC8, MACIR, UROD,
SOCS1, MSTO1, FAM76B, NPTX2, SIRT1, BATF2, NINJ1, ELAC2, HLA-DPA1, LRRC74B, TSPAN2, NPR1, LRG1, NAIF1, LARGE2, TENT5A, SLC2A11, CNTNAP2, HSF2BP, GCHFR, SLC35F2, TSPOAP1, GSTO1, RPAP1, ADAMTS16,
ASRGL1, RRM2, GTF3C5, RNF4, H2AX, CEP135, SETMAR, S100PBP, FOXN3, PPP3CA, TOB1, TNFRSF17, TTC9C, UBE2V2, WDR59, MGA, ITGB3BP, BIRC6, RAD51D, TIPARP, MDP1, XPC, TMEM63A, KRIT1, WDHD1,
MIA3, TNF, CFAP276, RERE, ZNF609, CRYBG3, RBBP8, METTL23, SNRPB, RNF225, UFC1, PAK4, ST3GAL3, FBRS, LCK, PRRG2, RUSC1, PKIG, TNFRSF25, TFB2M, ANO1, POLR3E, NEU3, PPP3CC, FAM53C,
GNL2, TPR, MKNK2, DHDDS, SHISA2, ERO1B, PHC2, ZCCHC7, HECTD3, PARK7, LYRM9, SLC15A4, TMEM267, DGKQ, DOLK, SCAMP2, SELENON, ZNF526, ZBTB46, HMG20B, BCLAF1, ZDHHC4, BUD13, ZMIZ1, RAD9A,
TMED9, ZNF761, KCTD9, ERCC1, SPATA17, LRRC58, ZKSCAN8, ZNF44, POLR3G, USF2, DIPK2A, ARF4, PPP6R3, MED19, SPIN1, DST, DCAKD, RNF7, ZNF654, USP22, MACO1, GRSF1, PSMB3, AK2, ELOC,
ANAPC7, OAZ2, HLA-DPB1, UQCC3, FBP1, RPL24, TLK1, SMNDC1, DEDD2, IL12RB2, C1orf21, GGA3, NOL9, TANK, PAF1, CHMP4C, HECTD4, TMSB4X, PRPF8, GSC2, TMEM139, SHISAL2B, MCUB, SF3B4, ZNF780B,
DDX55, RABL2B, BRF1, HSPA4, MED29, TMEM178B, PPCS, NDUFS7, SYNJ2, KLHL26, CEP120, TMEM17, KATNAL2, FBXO4, H2BC18, UQCRQ, ZNF91, MAPK1, STK38L, STX11, MATR3, SYK, IFFO2, PARP9, PCGF1,
C19orf12, HPS1, UQCRC2, RCAN1, RAP2C, ATP10A, HMGCR, NBPF12, ZBTB12, COPG1, METTL14, ZMIZ2, NME2, UCP2, WNT10B, VARS1, QTRT2, AHSA1, PAIP1, TAX1BP3, ACOT8, EIF3K, RTL8C, GSK3B, PSMA6,
N4BP2, DNAJC16, PIH1D1, TPM3, EEF1AKMT1, UBL7, CTRC, PEMT, SHARPIN, PEX10, ALDOA, GPRC5C, RPL23, MIB1, PLXNA4, PCF11, BHLHE40, DCAF16, BUD23, SYVN1, LPIN3, CDCA7L, HNRNPR, SACK1D, CPM,
GPR176, CRYGN, PRMT2IP, B4GALT4, KLC2, IGLV3-32, CNOT7, AGXT, DRC9, LUC7L3, ERN2, EOGT, KCNIP4, TRBV3-1, NUDCD2, LYL1, ACY3, NUTF2, TAF2, USP35, DNASE2, ALG2, YME1L1, GDF10, ALKAL2,
RAB1B, ANKH, NELL2, ARHGEF2, RAD54B, DDX50, MIIP, TOR1AIP2, ANKRD36C, DENND4A, ARHGEF3, H2BC12, VSIG10L, ARID1B, CCDC90B, ZNF440, PRR13, PDE2A, KRR1, PAN3, TMEM209, PUM1, HELT, PLLP, SEC62,
TBC1D22B, SENP5, TMEM161B, KSR2, UAP1, CES4A, MAEA, TELO2, EIF2A, JUND, CCDC18, GABBR2, ENTPD4, REXO1, SMC5, CCDC83, DLX1, ZNF141, SEC31A, ZNF521, KANSL1, CDK5RAP1, SON, MDGA1, IK,
IL4I1, FBXW9, SLC29A3, RABEPK, DESI2, UBP1, ZZZ3, TBCCD1, ZBTB25, FMC1, ANKRD28, MNMIP1, ODAD3, RBM39, SPTAN1, DYNLL1, DDX19A, MAP1LC3B2, AAR2, RPS16, NPAT, SPTBN1, LRSAM1, C2orf92, TPMT,
UBE2S, SIAH1, CRELD1, PANK1, SEC61G, SLC4A8, EGR4, KIAA1958, SET, ANKRD13D, SVOPL, RAN, METTL21A, EXOC4, RUNX2, ZMPSTE24, CEP295, ARHGAP6, RBM5, SEC24D, USP11, PKD2L2, LMCD1, IGLV1-51, GSTM3,
ZBTB45, CWC25, UNC45A, PLEKHG5, HINFP, ITSN1, TAF12, RSPH3, SIX5, MX1, GCH1, USP8, CLTC, PER1, NEK8, SYNE2, RGL2, TDH, AKAP13, SETD4, SETD5, HK1, PAX4, RND1, PPA2,
TAS2R41, WDR82, ABCB10, ZFP91-CNTF, PACSIN3, KCNQ3, NR1I2, ZNF143, CCDC15, PCTP, FAM76A, SIX4, CYCS, ZMYM6, PRAME, PGLS, GGPS1, HEMK1, PRELID3A, IL17RA, CCNE2, GTF3C6, SNRPD2, SETBP1, FARSB,
NFATC2, DDX1, SUSD4, DNPH1, SP3, RPS5, SPRTN, TRPC1, TEAD4, RPS10, TXNRD1, RINT1, EEPD1, KCNK6, VSNL1, NUDT16L1, PFKM, OGT, SYF2, TRIM27, NAMPT, TMEM160, CD247, PTPMT1, NANOS1,
KRTCAP2, SCN4B, TUBA1A, GRAMD1B, SAMD11, ZBTB35, SLC25A36, CCS, HDLBP, BIN3, SMAD7, DRC5, DDX17, RPP25L, LMTK2, SWAP70, RPS18, PLD5, MEF2B, SLC25A32, UBFD1, ABHD5, ALKBH7, C8orf76, SF3B3,
NIPA1, RAB3IL1, IGHMBP2, CNST, UBXN2B, BMP2K, KMT2A, GNAI1, RETSAT, ERN1, SRRT, RPS26, QTRT1, NAGPA, SPRY4, TNFSF8, ARRB1, SNX33, VAPA, CALB1, VWA5A, MB21D2, ADRB1, JUNB, UBALD1,
CALD1, DBNDD2, HPGD, FYTTD1, LRRC57, ILF3, VWDE, UTP11, MAGOH, FBXL17, PMPCB, FOXD1, ERBIN, NFASC, C10orf67, ZNF248, PSMD8, NELFB, GLMN, CSTB, ANKEF1, HOXB8, PPP6R1, PSMD5, PPP2R5C,
ENO1, DDX19B, SPAG9, JAG1, MTHFD1, NCBP2AS2, ZNF66, MRM3, TRUB2, SUCLG1, CCDC87, EIF1AD, ZNF165, DPY19L4, SPRING, BOD1L1, DCAF8, TUSC2, SDF2, AHI1, PRDX5, UNC5A, FHL3, NPW, NARF,
ZNF566, DNAJC25, SORBS3, PTP4A1, ATOH8, DRAXIN, NOCT, NT5DC1, PPT2, HNRNPUL1, GLS, EEF2, MRPS22, SNX5, UEVLD, GCA, PCDH20, ZNF436, RHEBL1, OR51B5, ANKMY1, POLE2, GPX1, PAWR, TK2,
BCL2L1, AGAP3, TACO1, LDLRAP1, DPF1, SLC9A1, TCF3, NTNG2, MASTL, GPN2, RBM14, IL34, SEPTIN2, ATOX1, ALG5, SHISA9, VAX2, PUF60, PPM1H, DNAJC25-GNG10, MLH1, EFCAB8, TRMT112, SRP54, CDK10,
CNIH4, OTUD1, CRLS1, ARFIP1, DPAGT1, HAUS5, CCND1, ZNF414, CPSF4L, TUFT1, ARF1, PPP1R37, ZNF282, GPBP1, RHOF, HIKESHI, NAA38, STARD7, ZNF462, WIPF3, PIGG, STK40, PPM1N, ZNF562, SNX14,
CSGALNACT2, TMSB10, PROSER3, DCTN1, SLC40A1, RNF123, CHMP4A, MBTPS1, AMOTL2, EEA1, ADAT1, NUDT6, GET1, SEMA3C, GABRE, CR1, LSM6, CREBZF, TTPAL, MGST3, IGLV1-36, ZBED6, TMCO1, C1QL3, SEMA3F,
GTF2B, ARPC1B, DYRK2, BATF, RAB37, SRSF11, HOMER1, USP40, AKIRIN2, RELT, ZNF488, SBNO1, CSK, PRIMPOL, TPD52, TSHZ1, ZNF407, JAKMIP3, TVP23B, SIDT1, COG3, GATAD2A, HAGHL, CMTR1, RAP2B,
H3-3A, SLC26A8, USP20, ZNF652, ELFN2, PSMB9, EDF1, RNH1, CRIP1, HAS1, C5orf34, CIBAR1, ADAMTS4, BRD2, SELENOH, ZNF684, TSC22D1, POP5, AKR1D1, COL9A2, CACYBP, SHCBP1, SOCS4, DDX42, TRAPPC2B,
INKA2, MORF4L1, SYNRG, MEGF6, DGUOK, ZNF813, ZFPL1, REXO4, KCMF1, H2BC11, IMMP2L, SLC22A16, RB1CC1, IPO7, PHIP, IMPDH2, CRHR1, TTLL12, CZIB, TRPA1, DNAH9, ATP23, DDX18, ATG16L1, WTIP,
SKIDA1, KLC4, GIPC1, RPGRIP1, FCRLA, ERV3-1, SNORC, ARHGAP27, COX4I1, PDSS1, ADGRA3, IGLV1-44, DGAT1, ABCA3, SART3, PRKAR1A, P2RX6, GIPR, SLC25A39, ERCC8, ZNF576, OLA1, LINC03040, VPS13B, MEIS2,
AARS2, TERT, MGAT3, HAAO, CC2D1B, FST, AFF3, CCDC91, MCM3AP, IGF1R, ANKRD20A3P, INO80C, LETMD1, GCDH, CFAP144, USP1, TAF8, STOX1, RPS15, PPP6C, SEMA7A, CHURC1, AGL, RSF1, EIF3L,
KTI12, MRM2, AACS, FGD4, DGCR8, REV3L, PIGO, PRRT4, ZCCHC2, TCAIM, JMJD1C, SLC5A6, PRPF40B, ESAM, EIF3A, SLC15A3, B3GALNT2, LRRC37A3, OIP5, ICA1, VPS26A, NUP88, EHD1, STAM, ATP6V0E2,
NEK9, RPF2, PTPRU, NME4, FER, TOR1AIP1, CCNE1, CRACD, ZNF354B, LATS1, ZNF273, TPM1, RWDD2A, PRPF6, COX7C, SLC5A3, NUDCD1, NDUFA3, GK5, SMARCA2, RBM23, EIF3D, TMEM79, PBX3, DNAJB14,
ANKRD49, PSMD12, PALD1, CACNB3, HES7, COA6, ASL, IDH3B, PLAGL2, DALRD3, ZNF691, ZNF514, RFK, TMEM167B, TCL1A, IBTK, TRMT13, GTF2H3, PARP10, PERP, LTAP1, UBA7, DOK5, EIF2S1, ZSWIM9,
ZNF438, KBTBD4, FERRY3, WDR55, C12orf60, YWHAB, PHACTR4, NUMA1, RPL37, SPACA6, YES1, RNF216, UBE2D1, ZNF585A, C19orf73, FBXL6, JPT1, CALM1, TMEM33, ENTPD6, PCK2, DHX37, ITPRID2, XXYLT1, SERP1,
SLC30A6, LRRC20, C15orf40, RPL21, MTSS1, ZNF547, PTPN1, YIPF3, PHACTR2, DCAF4, TMEM266, RPUSD3, NFIX, PPP2CB, SKOR1, ANXA2R, CCDC12, GOSR2, TMA16, SOBP, AURKAIP1, SQOR, NBR1, GMPPB, OAZ3,
RAD54L, HACE1, C22orf39, BUB1, H1-4, KPNB1, IRX2-DT, TAB1, NUP54, H6PD, TIMM21, POLR1E, ZDHHC8, LRRC59, POLD1, ADAMTS19, PPM1F, VSIR, RGS1, TRIM2, EFCAB7, HSPE1, ME2, ARHGAP42, RNF32,
METAP1, NEU1, SRSF2, GULP1, PRR5-ARHGAP8, RPL3, ASCL2, TRPC4AP, CNGB1, ZNF672, GNA13, GRB2, EMG1, SEC14L1, MEF2C, ZCWPW2, DHPS, UPK3BL1, PSD4, TAS2R14, TZMP1, TRA2B, AP1M1, ANAPC2, DSTYK,
CAV1, TRMT10C, UBE2F, ETFA, MRPL11, DHX40, SMC3, SAAL1, ZNF789, EVI5L, SIGIRR, IPO4, ATG9A, HNRNPH3, CITED2, MRPL10, TAF6, REXO5, REST, RHBDF1, NR1H3, DDOST, PTDSS1, SALL2, PUS7,
CREB1, DCAF15, UTP23, PIK3CD, EPS15L1, RPS6, SPDYC, CCNJL, ADGRG6, RLF, ATP11A, SNX30, SLC25A3, GAA, IFIH1, ORC4, SUDS3, MEAK7, NDUFA7, EFR3A, KDM4A, TMOD2, PAK6, HUS1, POFUT1,
SLC6A12, IQGAP1, SMARCC2, SLC24A4, DDX10, RTL8A, CDKN2C, CALM3, AXDND1, COA3, PEX3, CEP95, HIPK2, UHRF2, PSME3, SHROOM1, RPL37A, FKTN, ZNF770, PRKCI, KNL1, BRMS1, CCT8, UGCG, RPS28,
RPL5, MOCS3, COX7A2L, GUCA2A, PRR5, ZMYND12, GOLGA1, VIPAS39, NCEH1, TAGLN2, GUCY1A1, EXO5, TMEM184C, CKS2, FUS, ABCE1, CREBBP, CENPT, CATSPERD, HAX1, BCR, ZNF425, ZBED8L, G0S2, TIGD3,
PLCG2, CCDC69, GTPBP2, BAP1, ILF2, ELMO1, ST7L, H2BC26, POLR3C, LARS1, DISC1, POC1B, GSTP1, BTN2A2, ARHGAP28, RNF5, RBPJL, ST6GAL1, CYTH2, RPL12, EPC2, ZBTB4, NDUFAF1, ITGAV, EPSTI1,
LONRF1, PRKAG2, SEC61A1, OSGEP, HSPA1A, SLC30A2, ZC2HC1A, SMG5, MYL6, THUMPD3, VPS45, RPS9, SAP18, GLB1L, STPG1, GRPEL1, MLST8, GOLPH3, INPP5D, F12, RPL11, GRWD1, GDF15, MFSD1, GFM2,
SAXO5, PTPN2, LRP5, B3GALT4, CENPU, ZNF326, TRAPPC9, PSMA5, ACOX3, HIRIP3, RXRA, BKGD, SSC4D, ZSCAN26, XRN1, RNF14, ZNF8, ZNF552, TSN, PDGFD, LEKR1, MBD5, ANO10, SNRNP200, DPP7,
UTP20, GTSF1, ZNF595, NCR1, ZMYND8, RBM34, TEX14, KIF2C, SDHA, RABGAP1L, NTRK1, CDKN2AIP, TFRC, NFKBIA, SLC12A2, PDE4C, SIRT6, AATF, ABCB8, GOLGA4, CTNNBIP1, PRDX2, TCF25, PLAGL1, MAK16,
ZNF148, RABGEF1, C7orf25, RBM43, MRPL20, STXBP2, CAMK2N1, INSR, MIB2, DAP, RGS12, EYA3, MRPL21, IGSF10, CSF1, ARRDC3, SRCIN1, ELOB, ESYT2, SUN1, EP400P1, RWDD1, ZNF784, NALF1, LEAP2,
PRMT7, SMARCD3, SHANK2, PRRT3, RXFP3, AQP11, GARIN5A, SLC66A3, NPHP1, ERI2, GORAB, UBXN4, WNT11, CUTA, GCLC, ZCWPW1, IFRD1, TMEM233, TAFA2, ADK, CBX1, CENPN, SFT2D3, SEPHS1, PCNX2,
PNRC1, MYLIP, RIPK1, DOHH, GCSAM, WDR54, TUBGCP5, PLEKHG2, DMRTA2, RGS2, MCRIP2, GPR83, MRPS30, HRK, MYO15B, EHHADH, SNX10, NAXE, PIK3C3, LRRFIP2, PFKP, YJU2, TGIF2, POU2F2, EPOP,
FLAD1, ZNF830, SLX4IP, RPAP3, VPS50, FBXL19, DGCR2, ELOVL1, PDE9A, OBSCN, RFT1, SLC52A2, PSMB1, ROMO1, ARSK, BBC3, FAAP24, ZPR1, YPEL1, ATP2C1, SMCHD1, HIBADH, DCAF6, TCP1, NDUFA12,
ESRP2, PTPN5, TEKTIP1, ZNF274, PNKP, CCDC138, GIT2, NUP93, FKBP9, CEP131, LBHD2, NSA2, RPS7, BLTP3A, ABCG2, POLE4, REEP5, MRPS15, ARID4B, SSR3, FGFR3, PLXDC1, VPS36, KPNA3, TM4SF19,
MDH2, RANBP2, GCGR, CREB3L4, DDX49, ANGPTL6, PPP1R21, IL10RB, ANKLE2, EDEM1, ZNF608, MTRR, ACAT2, GRK4, KRCC1, PHLDB2, FSCN1, CTSC, HSPA1B, PIEZO2, SLC6A2, WBP1, EDIL3, FAM174B, SFSWAP,
SLC1A6, CLASP1, WDR6, RPL39, TLCD1, PGM2, RRM1, KIAA0753, MMACHC, SUPT3H, SH3BP2, MALSU1, RPL36, EEF1A1, USP14, EBAG9, GLRX5, RRP1B, KIF22, ZNF28, ZDHHC20, CISD3, GSK3A, NFKBID, CUTC,
P4HA2, POLR2D, ZC3HAV1L, MOXD1, HP1BP3, HMGB2, FRMD4B, TRIM54, SMAD5, ZNF546, C6orf47, HPCAL1, ERCC5, TMEM70, ATN1, DDHD2, GPHRB, NDUFV2, CTHRC1, RPAIN, NOS1AP, OPA1, HR, PTBP1, NOL10,
CCDC25, OTUD4, LEMD3, PNMT, LMNB1, DCPH1, ANAPC16, ELP2, TRIM4, CCDC6, UGT3A1, ITPR2, TRAP1, KANSL3, RSRC2, ELAPOR1, TLE4, PROSER2, NPY, TPRN, TENT4A, PPEF1, TPK1, RPSA, RAB12,
ZNF786, CMC1, SCAMP5, ZNF484, TMEM217, TRIP11, SP2, HDGF, CRTAP, PNP, OR2V2, AZIN1, CLBA1, ARL4A, BIN1, SYT10, COQ7, DCTD, FUCA2, COMT, IPO13, TXNDC9, FAXC, FAM174C, ATP5MG,
TAF9, MRPL35, MTF2, USE1, BCCIP, PDCD10, MAP2K5, SLC19A2, SLC37A1, STK16, CACNG4, MTF1, GTPBP4, RBBP4, KMT2C, ABI1, B3GALT6, ZSWIM6, SLC25A12, CABLES1, STMP1, COL22A1, CTTN, KANK3, GRHL2,
KDM4D, APOBEC3C, ZNF561, NFKBIZ, CHST2, MALT1, RNF207, PEAK1, TMED1, CIT, WDR20, EDN1, DDX39B, TNFRSF10A, PIAS4, CCDC88C, N4BP1, PTH1R, C2orf68, ZNF506, CTBP2, VWA7, H2BC21, ZBTB41, CLK3,
TNFSF9, ARL8A, RFX2, HSPB6, ZMYND19, UBN1, CEP83, SLC25A24, PRPF18, TBL2, PIP4K2C, SEMA5B, GLI2, LHX6, RWDD2B, XAF1, FAM133B, FDXR, TLX3, TPGS2, CLCN3, FKBP8, CEMP1, ZSWIM1, CCSAP,
TMEM14C, ING3, FXN, MNX1, KRABD2, TBX18, NME6, LRRC41, ACSS2, CCDC97, EBF1, MISFA, CTC1, RPL41, WDR12, CSTF2, TP53, HACD2, KIF26B, CARINH, MYH11, TRAF4, LIAS, ERH, LTN1,
RPL7L1, CDCA5, CPNE1, GCFC2, MT-ND4, CENPP, IKZF4, RPL27A, REEP1, DAD1, KAZALD1, ANKRD46, CPEB4, WNT4, OSBPL6, NXF1, ZFP41, USP43, RPS6KA1, AFG2A, FGFR1, ARHGAP44, NUP35, NPAS2, STRN4,
LAMP3, UBR2, ERF, EFNA3, OXSR1, CCDC43, CDR2, MAP3K5, GET3, SCN5A, PTGES2, CCT4, METTL25, CYB561, PPIH, HAPLN4, LMBR1, IER3IP1, COQ6, TMEM14B, LIG4, ACAP2, EPM2AIP1, CNPY3, HENMT1,
NDUFB2, KLHL7, OS9, COG5, TRNP1, NR1D2, AMFR, NFIB, RHBDL1, ADAM22, DYNLT1, NLGN2, NCALD, CHURC1-FNTB, ZNF92, IQGAP2, PPID, C1orf52, TBL3, IER3, ATP5F1E, BLNK, SLC27A5, PFN4, COMMD5,
VRK2, NOTUM, ZNF623, SOS1, OXCT1, EDARADD, COMMD6, ZNF700, PIK3R3, TAS1R1, NAF1, TRAPPC4, DNTTIP2, ACBD5, FBXL18, CHTF8, AP3M1, SFPQ, NRXN2, SKIC3, MCRS1, TOMM7, SMKR1, DNAJC5, NIPSNAP1,
SRSF3, TTC23, PLSCR4, NDUFV3, TNFRSF13C, DUSP1, INAVA, NSFL1C, COG4, SPATA33, CRKL, CDC37L1, DNAJB2, SORCS2, CPAMD8, NSUN2, FLNA, SRSF1, CCDC106, RPS8, NQO2, WDR46, CERS5, GIPC2, THOC6,
TIMM8B, MARS2, TARDBP, ARHGAP22, STC2, RBKS, ATP6V0E1, SMIM12, NDC1, MESD, POLD3, CCDC38, MPV17, RPS27L, PPP1R15B, ADAM10, AP3D1, SDC2, DCAF13, SEMA4G, GFRA4, MAPRE2, ZNF419, MRPL18, WDSUB1,
MUS81, UTP3, PPIB, NOB1, ITGB2, SFMBT2, TATDN3, TP53TG5, PRMT5, ZNF10, SNRPF, TRAJ7, MGAT5B, H2AC20, CFAP263, CD22, STYXL1, RNF38, TASOR2, SLC44A4, IGF2R, ZNF696, TTC9, TCTA, RNASEH2C,
SLC35E1, RSRP1, CEP76, MET, LRPAP1, PLPP5, INO80B-WBP1, U2SURP, PRH1, ANKRD34A, RBAK-RBAKDN, RBMS1, ZC3H7A, OAF, KAT8, VSIG10, SLC6A5, LZTR1, FANCD2, BICRAL, PKM, SZT2, FAM81A, SAV1, MYOT,
CAAP1, SKA3, EXTL3, NABP1, CLP1, CXXC5, RIOK1, SKIL, CCDC148, ITGB8, COPS7A, CMTM3, PRRT1, NRBP2, ZNF638, NFIC, SEMA4C, TEX30, SHF, ZNF250, EXOSC7, NANS, DBT, VASP, ABHD11,
LMO2, ZNF397, UGP2, SERAC1, INHBB, SS18, NDUFA13, ALDH3A2, CEP85, BTAF1, FOS, PHLDA3, RBFA, ZNF891, CDCA2, WSCD2, EVI5, GTF2H2C, ACTG1, BCORL1, CNBD2, RABL2A, RPS6KA2, HOXA7, RMDN2,
YARS2, SLC26A2, POU4F1, CSKMT, ZNF335, KLHL18, AGK, ACLY, NFE2L1, HLA-C, HLA-B, WHAMM, ZCCHC10, ATRIP, LZIC, CCDC116, BCKDK, DNAJC27, LTA4H, NDUFS1, POLR2C, KLHL23, C2orf81, NBL1, NUP43,
GNAO1, NDUFAF3, FDX2, CCNG1, LIMS1, MAD1L1, FAM229A, RBAK, ROCK2, MICAL3, TMEM260, TARBP1, ADCY10, YARS1, DYNC2LI1, TIGD4, PSMA1, TIMM44, SOD1, LILRA4, C19orf38, STRN, FAM47E, ABCD4, OSGIN1
